microRNA set: GO2000107 negative regulation of leukocyte apoptotic process
Species: Homo sapiens
Database: miEAA, miRWalk GO mature

microRNAs (7):
hsa-miR-126-3p, hsa-miR-126-5p, hsa-miR-148b-3p, hsa-miR-23a-3p, hsa-miR-31-5p, hsa-miR-335-5p, hsa-miR-9-5p
